Organism: Homo sapiens
Source: Enrichr library GWAS Catalog 2025
Set type: genes mapped to variants associated with a trait
Resource: https://www.ebi.ac.uk/gwas

Genes (28):
- ACKR3 (atypical chemokine receptor 3)
- ADGRG6 (adhesion G protein-coupled receptor G6)
- CALN1 (calneuron 1)
- CHRNA5 (cholinergic receptor nicotinic alpha 5 subunit)
- CREB5 (cAMP responsive element binding protein 5)
- CYYR1 (cysteine and tyrosine rich 1)
- DCDC2 (doublecortin domain containing 2)
- EMX2 (empty spiracles homeobox 2)
- HTR4 (5-hydroxytryptamine receptor 4)
- HYKK (hydroxylysine kinase)
- IDE (insulin degrading enzyme)
- ITPR1 (inositol 1,4,5-trisphosphate receptor type 1)
- LEF1 (lymphoid enhancer binding factor 1)
- MAP3K13 (mitogen-activated protein kinase kinase kinase 13)
- PCDH8 (protocadherin 8)
- PLPP3 (phospholipid phosphatase 3)
- PTPRD (protein tyrosine phosphatase receptor type D)
- RARB (retinoic acid receptor beta)
- SEMA7A (semaphorin 7A (JohnMiltonHagen blood group))
- SEPTIN9 (septin 9)
- SERPINB8 (serpin family B member 8)
- SEZ6L (seizure related 6 homolog like)
- SPATA13 (spermatogenesis associated 13)
- SRP72 (signal recognition particle 72)
- ST8SIA2 (ST8 alpha-N-acetyl-neuraminide alpha-2,8-sialyltransferase 2)
- TBX5 (T-box transcription factor 5)
- THSD4 (thrombospondin type 1 domain containing 4)
- WLS (Wnt ligand secretion mediator)

Gene set: AIRFLOW OBSTRUCTION
